microRNA set: Elmod2
Species: Mus musculus
Database: miEAA, miRTarBase mature

microRNAs (2):
- mmu-miR-3059-5p
- mmu-miR-9-5p
